GO term: hydrolase activity, acting on carbon-nitrogen (but not peptide) bonds
Species: Drosophila melanogaster
Database: Gene Ontology annotations
Description: Catalysis of the hydrolysis of any carbon-nitrogen bond, C-N, with the exception of peptide bonds.
Identifier: GO:0016810
Parent terms: is a hydrolase activity
Child terms with annotated genes: hydrolase activity, acting on carbon-nitrogen (but not peptide) bonds, in linear amides (60); hydrolase activity, acting on carbon-nitrogen (but not peptide) bonds, in cyclic amides (5); hydrolase activity, acting on carbon-nitrogen (but not peptide) bonds, in linear amidines (2); hydrolase activity, acting on carbon-nitrogen (but not peptide) bonds, in cyclic amidines (20); deaminase activity (18)
Aspect: molecular function
Evidence codes: IEA electronic annotation

Genes annotated directly: enables, IEA (8):
Cda5 Cda9 CG17065 CG6106 CRMP DhpD r serp

Further genes annotated to more specific terms (80):
HDAC6, Ada, Pngl, GatA, Adgf-B, Naam, HDAC4, CG4752, CG5191, KFase, ChLD3, CG8526, CG6738, HDAC3, CG32750, CG17110, HINT1, Adgf-D, CG8349, Ntan1, Btnd, CG8132, Pu, CG17109, CG31278,
CG10474, PGRP-SC2, CG5112, CG8839, CG8360, pug, PGRP-SC1b, NitFhit, PGRP-SB2, CG7900, CG4372, GLS, HDAC1, CG1827, CG6733, CG11089, Oscillin, CG6428, CG8353, DJ-1alpha, CG31373, PIG-L, Tasp1, HDAC11, CG5292,
Adgf-C, CG15362, Adgf-A, Adgf-A2, Nadsyn, Adgf-E, CG7910, arg, CG1764, CG6951, t, PGRP-LB, tun, CG32751, AMPdeam, PGRP-SB1, Adat1, PGRP-SC1a, UK114, CG6465, CG30016, CG7860, CDase, Adar, CG34015,
vanin-like, Nmdmc, CG6726, dj-1beta, pyd3
